Organism: Sus scrofa
Source: Gene Ontology annotations
Aspect: biological process
Evidence codes: IEA electronic annotation

Genes annotated directly (2):
- NR1D1 (nuclear receptor subfamily 1 group D member 1): involved in, IEA
- TREM2 (triggering receptor expressed on myeloid cells 2): involved in, IEA

GO term: negative regulation of astrocyte activation
Any process that decreases the frequency, rate or extent of astrocyte activation.
Identifier: GO:0061889
Parent terms: is a negative regulation of astrocyte differentiation; is a negative regulation of cell activation; is a regulation of astrocyte activation; is a negative regulation of neuroinflammatory response
Regulates: negatively regulates astrocyte activation
